Signature: Lymphoma_Lam01_23genes
Species: Homo sapiens
Database: GeneSigDB
Description: SuppTable 5. Proliferation genes
Tissue: Lymphoma
Study organism: Human
Platform: Custom cDNA Array
Source paper: PMID 11597333, SuppTable51

Genes (14):
- CCNA2 (cyclin A2)
- CDC20 (cell division cycle 20)
- CDK6 (cyclin dependent kinase 6)
- CENPE (centromere protein E)
- CENPF (centromere protein F)
- CHEK1 (checkpoint kinase 1)
- GARS1 (glycyl-tRNA synthetase 1)
- GMPS (guanosine monophosphate synthase)
- KIF23 (kinesin family member 23)
- MAPK1 (mitogen-activated protein kinase 1)
- PCNA (proliferating cell nuclear antigen)
- PLK1 (polo like kinase 1)
- RFC4 (replication factor C subunit 4)
- TTK (TTK protein kinase)
